Organism: Homo sapiens
Source: HGNC gene groups

HOXL subclass (52):
HOXA5, HOXA11, HOXD13, HOXC10, GBX2, MNX1, HOXA4, HOXB2, HOXD11, CDX1, MEOX2, HOXD10, HOXC9, HOXA1, MEOX1, HOXD4, CDX2, HOXC12, HOXB8, EVX1, HOXD3, HOXA13, HOXD8, HOXA2, HOXB9,
GBX1, EVX2, PDX1, HOXB4, HOXB7, CDX4, GSX2, HOXC8, HOXC13, GSX1, HOXA7, HOXD9, HOXA10, HOXC4, HOXD12, HOXA6, HOXC6, HOXA3, HOXA9, HOXB6, HOXD1, HOXC11, HOXB13, HOXB1, HOXB3,
HOXC5, HOXB5

NKL subclass and pseudogenes (67):
- BARHL1 (BarH like homeobox 1)
- BARHL2 (BarH like homeobox 2)
- BARX1 (BARX homeobox 1)
- BARX2 (BARX homeobox 2)
- BSX (brain specific homeobox)
- DBX1 (developing brain homeobox 1)
- DBX2 (developing brain homeobox 2)
- DLX1 (distal-less homeobox 1)
- DLX2 (distal-less homeobox 2)
- DLX3 (distal-less homeobox 3)
- DLX4 (distal-less homeobox 4)
- DLX5 (distal-less homeobox 5)
- DLX6 (distal-less homeobox 6)
- EMX1 (empty spiracles homeobox 1)
- EMX2 (empty spiracles homeobox 2)
- EN1 (engrailed homeobox 1)
- EN2 (engrailed homeobox 2)
- HHEX (hematopoietically expressed homeobox)
- HLX (H2.0 like homeobox)
- HMX1 (H6 family homeobox 1)
- HMX2 (H6 family homeobox 2)
- HMX3 (H6 family homeobox 3)
- LBX1 (ladybird homeobox 1)
- LBX2 (ladybird homeobox 2)
- MSX1 (msh homeobox 1)
- MSX2 (msh homeobox 2)
- MSX2P1 (msh homeobox 2 pseudogene 1)
- NANOG (Nanog homeobox)
- NANOGP1 (Nanog homeobox pseudogene 1)
- NANOGP10 (Nanog homeobox pseudogene 10)
- NANOGP11 (Nanog homeobox pseudogene 11)
- NANOGP2 (Nanog homeobox pseudogene 2)
- NANOGP3 (Nanog homeobox pseudogene 3)
- NANOGP4 (Nanog homeobox pseudogene 4)
- NANOGP5 (Nanog homeobox pseudogene 5)
- NANOGP6 (Nanog homeobox pseudogene 6)
- NANOGP7 (Nanog homeobox pseudogene 7)
- NANOGP8 (Nanog homeobox retrogene P8)
- NANOGP9 (Nanog homeobox pseudogene 9)
- NKX1-1 (NK1 homeobox 1)
- NKX1-2 (NK1 homeobox 2)
- NKX2-1 (NK2 homeobox 1)
- NKX2-2 (NK2 homeobox 2)
- NKX2-3 (NK2 homeobox 3)
- NKX2-4 (NK2 homeobox 4)
- NKX2-5 (NK2 homeobox 5)
- NKX2-6 (NK2 homeobox 6)
- NKX2-8 (NK2 homeobox 8)
- NKX3-1 (NK3 homeobox 1)
- NKX3-2 (NK3 homeobox 2)
- NKX6-1 (NK6 homeobox 1)
- NKX6-2 (NK6 homeobox 2)
- NKX6-3 (NK6 homeobox 3)
- NOTO (notochord homeobox)
- TLX1 (T cell leukemia homeobox 1)
- TLX2 (T cell leukemia homeobox 2)
- TLX3 (T cell leukemia homeobox 3)
- VAX1 (ventral anterior homeobox 1)
- VAX2 (ventral anterior homeobox 2)
- VENTX (VENT homeobox)
- VENTXP1 (VENT homeobox pseudogene 1)
- VENTXP2 (VENT homeobox pseudogene 2)
- VENTXP3 (VENT homeobox pseudogene 3)
- VENTXP4 (VENT homeobox pseudogene 4)
- VENTXP5 (VENT homeobox pseudogene 5)
- VENTXP6 (VENT homeobox pseudogene 6)
- VENTXP7 (VENT homeobox pseudogene 7)

Gene group: ANTP class homeoboxes
References: PMID:17963489.
Identifier: HGNC group 517
Parent terms: subgroup of Homeoboxes
Child terms with annotated genes: HOXL subclass homeoboxes (52); NKL subclass homeoboxes and pseudogenes (67)
